Phenotype: increased insulin secretion
Species: Rattus norvegicus
Database: Rat Genome Database, Mammalian Phenotype annotations
Description: greater production or release of this hormone secreted by beta cells of the pancreas, that promotes glucose utilization, protein synthesis, and the formation and storage of neutral lipids
Identifier: MP:0003058
Synonyms: elevated insulin secretion
Parent terms: is a abnormal insulin secretion

Genes whose perturbation gives this phenotype (2):
- Lrrk2 (leucine-rich repeat kinase 2): PMID:23799078
- Glp1r (glucagon-like peptide 1 receptor): PMID:12093887
